Organism: Homo sapiens
Source: ChEA3 tissue library, osteoblast
Content: genes co-expressed with the factor in samples of this tissue

Co-expressed genes (300):
TTC3, SEC31A, ATMIN, ZMYM4, ZNF644, RLIM, CCDC6, RASAL2, CLTC, SBNO1, ZBTB41, PYGO1, TPP2, CARNMT1, SATB2, OPA1, DMXL2, ZNF407, UGGT1, RPS6KC1, ARFGEF1, GPATCH2, TMX2P1, SKIC3, HDLBP,
TENT2, TRAPPC8, RANBP2, PHF20L1, ATG2B, USP24, CHD9, MED13, USP34, CAMK2D, MIB1, SETX, URI1, CFAP97, BTBD7, ZNF252P, ARHGAP31, TET2, IBTK, DIS3, MGA, CADPS2, USP9X, TRIP11, WDR7,
ZNF148, CSNK1G1, PUS7L, TAOK1, RAB3GAP2, SOCS5, SNX30, LARP1B, RSPRY1, HECTD1, EXOC5, FAM151B, MIOS, STRN, COP1, SRPK2, TMTC3, LRRC58, PIK3C2A, CANX, ANKRD26, TMEM33, ASH1L, UFL1, ATR,
UBE3A, SLC30A7, LMBR1, PTPN14, UBR5, MYO9A, DDI2, SETD7, FOCAD, ANKIB1, TAF2, LINS1, EPC2, ZZZ3, NUFIP2, ATAD2B, STXBP5, ZC2HC1A, MBNL1, NIN, MTDH, USP45, USP38, PTP4A2, AKAP9,
EFR3A, ERCC6L2, CSNK1G3, UBE4A, ICE1, AFF4, OSBPL8, MAP1A, ANKRD17, DDX6, ALMS1, CSDE1, TASOR2, DENND1B, ZBTB24, DOCK1, PPIP5K2, ZYG11B, ZNF813, SPOPL, MYO1E, TRIO, CUL5, PDS5A, BIRC6,
TDRD3, CDH11, INO80D, ARFGEF2, ABCC4, SLC4A7, ZNF398, USP32, ZBED6, HAPSTR1, GAPVD1, CEP350, ZNF623, PDP1, CHD1, SMG1, PDZD8, BRAF, RP11-23J9.7, LIFR, ARMCX5, RELCH, PBRM1, TNPO3, GOLGA5,
AHI1, SPTLC2, SMARCAD1, CEP85L, TMED8, RP11-113D6.10, KDM5A, CPNE8, AVL9, DNAJC13, CRYBG3, CA13, TMED2, BRD10, RICTOR, ECPAS, SERINC5, ZXDA, NBAS, ZNF587B, LTN1, SLC39A9, IFT88, SLFN5, NOTCH2,
USF3, SH3BP4, PRDM10, FRS2, VCPIP1, ZNF782, HYCC1, SLC30A9, RIF1, RO60, RBM12B, MAP2K4, TRIP12, PTAR1, BRWD1, ASCC3, FRMD6, TOPORS, SEC23A, CMTR2, ZNF845, N4BP2, USO1, CPSF2, LMTK2,
TRIM33, STAG1, ZSCAN20, SPATA1, BMP2K, BBS9, FOXN2, FNDC3B, TMF1, ZXDB, AAK1, FAM114A2, DSE, PTPN13, LNX2, GJA1, IQGAP1, ARHGAP12, EPRS1, ZNF800, CCSER2, NCOA2, ZNF81, ZNF638, DMXL1,
SPIN1, ZC3H11A, ARHGAP35, ZNF417, CAMSAP1, SATB1, IDE, FBXO30, PIKFYVE, DHX29, THADA, KMT2C, ZNF236, PRDM4, FOXP1, BNC2, TXNRD3, LEMD3, TMED7, NRG1, MYO1B, WDR36, RP11-206L10.8, EBF1, TRPM7,
GDAP2, LNPEP, TULP4, ZMPSTE24, PALS2, ATL3, DNAJC3, RNF169, TNKS, UBR2, LRRC37A15P, USP15, ATF2, TRIM13, BNIP2, DENND4C, MSL2, DYRK2, TENM4, SHPRH, CBLB, EEA1, ASAH2B, UBR1, RGPD8,
FER, POLR3B, HERC1, BCLAF1, ZCCHC7, REPS1, IL13RA1, CDK12, UTP25, KLHL8, ASTE1, GNG12, STYX, GRPEL2, ASXL2, DGKH, STT3B, TNKS2, ANKRD18EP, REST, SNTB1, CYP20A1, PRDM5, ZBTB33, UBE4B

Transcription factor: KLF12 (KLF transcription factor 12)
